# alpha,alpha-trehalose-phosphate synthase (UDP-forming) activity

Organism: Aspergillus nidulans FGSC A4
Source: Gene Ontology annotations
Aspect: molecular function
Evidence codes: IBA biological aspect of ancestor; IEA electronic annotation; IMP mutant phenotype; ISS sequence or structural similarity

Catalysis of the reaction: UDP-glucose + D-glucose-6-phosphate = UDP + alpha,alpha-trehalose-6-phosphate.

Genes annotated directly (2):
- ANIA_08639 (trehalose-6-phosphate synthase): enables, IBA
- tpsA: enables, IMP PMID:11429462; IBA; IEA; ISS

Identifier: GO:0003825
Synonyms: transglucosylase activity; trehalose 6-phosphate synthase activity; trehalose 6-phosphate synthetase activity; trehalose-phosphate synthase activity; trehalose-phosphate synthetase activity; trehalosephosphate-UDP glucosyl transferase activity
Parent terms: is a UDP-glucosyltransferase activity
